Compound: GSK251
Species: Homo sapiens
Database: Probes & Drugs

Targets (5):
- PIK3CA (phosphatidylinositol-4,5-bisphosphate 3-kinase catalytic subunit alpha): cellular pActivity 6.0
- PIK3CB (phosphatidylinositol-4,5-bisphosphate 3-kinase catalytic subunit beta): cellular pActivity 5.3
- PIK3CD (phosphatidylinositol-4,5-bisphosphate 3-kinase catalytic subunit delta): biochemical pActivity 8.2
- PIK3CG (phosphatidylinositol-4,5-bisphosphate 3-kinase catalytic subunit gamma): cellular pActivity 5.7
- PIK3R1 (phosphoinositide-3-kinase regulatory subunit 1): cellular pActivity 5.3
